negative regulation of smooth muscle cell proliferation
Homo sapiens, Gene Ontology annotations

Any process that stops, prevents or reduces the rate or extent of smooth muscle cell proliferation.

Identifier: GO:0048662
Synonyms: down regulation of smooth muscle cell proliferation; down-regulation of smooth muscle cell proliferation; downregulation of smooth muscle cell proliferation; negative regulation of SMC proliferation
Parent terms: is a negative regulation of cell population proliferation; is a regulation of smooth muscle cell proliferation
Regulates: negatively regulates smooth muscle cell proliferation
Child terms with annotated genes: negative regulation of vascular associated smooth muscle cell proliferation (40)
Aspect: biological process
Evidence codes: IBA biological aspect of ancestor; IDA direct assay; IEA electronic annotation; IGI genetic interaction; IMP mutant phenotype; ISS sequence or structural similarity

Genes annotated directly (22):
- APOD (apolipoprotein D): involved in, IDA (happens during platelet-derived growth factor receptor signaling pathway) PMID:14551159
- HMOX1 (heme oxygenase 1): involved in, IDA PMID:17600318
- OGN (osteoglycin): involved in, ISS
- NDRG4 (NDRG family member 4): involved in, IDA PMID:12755708
- IL12B (interleukin 12B): involved in, IDA PMID:16942485
- PPARG (peroxisome proliferator activated receptor gamma): acts upstream of, IDA (occurs in smooth muscle cell of the pulmonary artery) PMID:18382765; IDA (occurs in pulmonary artery) PMID:20622039; IGI with TGFB1 (occurs in smooth muscle cell of the pulmonary artery) PMID:28467929; IMP (occurs in smooth muscle cell of the pulmonary artery) PMID:29182484; 2 more | involved in, IEA
- PPARGC1A (PPARG coactivator 1 alpha): acts upstream of, IMP (occurs in smooth muscle cell of the pulmonary artery) PMID:29182484
- AIF1 (allograft inflammatory factor 1): involved in, IDA (occurs in vascular associated smooth muscle cell) PMID:22116621; IDA (occurs in vascular associated smooth muscle cell; occurs in coronary artery) PMID:9614071
- BMPR2 (bone morphogenetic protein receptor type 2): involved in, IMP (occurs in smooth muscle cell of the pulmonary artery) PMID:18382765
- IL12A (interleukin 12A): involved in, IDA PMID:16942485
- BMP2 (bone morphogenetic protein 2): involved in, IDA (occurs in smooth muscle cell of the pulmonary artery) PMID:18382765; IGI with TGFB1 (occurs in smooth muscle cell of the pulmonary artery) PMID:28467929; IEA
- IGFBP3 (insulin like growth factor binding protein 3): involved in, IDA PMID:10766744; IEA
- TRIB1 (tribbles pseudokinase 1): involved in, IMP PMID:17452330
- IGFBP5 (insulin like growth factor binding protein 5): involved in, IDA PMID:10766744; IEA
- APOE (apolipoprotein E): acts upstream of, ISS (occurs in smooth muscle cell of the pulmonary artery)
- MFN2 (mitofusin 2): involved in, ISS
- MIR145 (microRNA 145): involved in, ISS (acts on population of aortic smooth muscle cell; part of cellular response to platelet-derived growth factor stimulus)
- MIR143 (microRNA 143): involved in, ISS (acts on population of aortic smooth muscle cell)
- IFNG (interferon gamma): involved in, IDA PMID:16942485
- PTGIR (prostaglandin I2 receptor): involved in, IDA (occurs in pulmonary artery) PMID:20622039; IBA; IEA
- ANG (angiogenin): involved in, IDA PMID:10103013
- TNFAIP3 (TNF alpha induced protein 3): involved in, IDA PMID:16816117

Genes annotated directly: involved in, IEA (7):
- ACE2 (angiotensin converting enzyme 2)
- BMP4 (bone morphogenetic protein 4)
- CTNNBIP1 (catenin beta interacting protein 1)
- KLF4 (KLF transcription factor 4)
- NPR1 (natriuretic peptide receptor 1)
- PPARD (peroxisome proliferator activated receptor delta)
- SF1 (splicing factor 1)

Further genes annotated to more specific terms (38):
ADIPOQ, APLN, CDKN1A, CDKN1B, CNN1, EFEMP2, GPER1, GSTP1, IL10, MEF2C, MIR1-1, MIR1298, MIR133A1, MIR137, MIR140, MIR15A, MIR182, MIR185, MIR214, MIR223, MIR339, MIR34A, MIR362, MIR424, MIR4632,
MIR503, MIR638, MIR665, MIR96, MYOCD, PDCD4, PRKG1, PTEN, RGS5, SOD2, TAFA5, TGFB3, TPM1
